TG(14:0/22:6(4Z,7Z,10Z,13Z,16Z,19Z)/18:3(9Z,12Z,15Z))
Homo sapiens, Harmonizome dataset HMDB Metabolites of Enzymes

Link: http://www.hmdb.ca/metabolites/HMDB42924
Set type: metabolite
Association: protein-metabolite associations by manual literature curation
Measurement: association by literature curation

Genes (34):
APOA1, APOA4, APOA5, APOB, APOC3, APOE, CD36, CEL, CES1, CETP, CPT1A, CPT1B, CPT2, DGAT1, DGAT2, LIPA, LIPC, LIPE, LIPF, LIPG, LPL, MGLL, MOGAT1, MOGAT2, MOGAT3,
MTTP, P4HB, PLB1, PNLIP, PNLIPRP1, PNLIPRP2, PNPLA3, PNPLA4, SLC27A1
